Organism: Homo sapiens
Source: MSigDB 2026.2.Hs, GO biological process

Members (482):
ABCB6, ABCB7, ABCC6, ACO1, ACVR1, ACVR2B, ADCY10, ADCY8, ADORA1, AFG3L2, AGT, AGTR1, ALAS2, ALPL, ANK2, ANK3, ANKH, ANKRD9, ANXA6, APP, ARF1, ASPH, ATOX1, ATP12A, ATP13A1,
ATP13A2, ATP13A3, ATP13A4, ATP13A5, ATP1A1, ATP1A2, ATP1A3, ATP1A4, ATP1B1, ATP1B2, ATP1B3, ATP2A1, ATP2A2, ATP2A3, ATP2B1, ATP2B2, ATP2B3, ATP2B4, ATP2C1, ATP2C2, ATP4A, ATP4B, ATP5F1B, ATP6AP1, ATP6AP2,
ATP6V0A1, ATP6V0A2, ATP6V0A4, ATP6V0B, ATP6V0C, ATP6V0D1, ATP6V0D2, ATP6V0E1, ATP6V0E2, ATP6V1A, ATP6V1B1, ATP6V1B2, ATP6V1D, ATP6V1F, ATP6V1G1, ATP6V1H, ATP7A, ATP7B, AVP, AVPR1A, B2M, BAK1, BAX, BCL2, BDH2,
BMP2, BMP6, BNIP3, BOK, BOLA1, BOLA2, BOLA2B, BOLA3, C19orf12, CA12, CA2, CACNA1A, CACNA1D, CACNB2, CACNB4, CALB1, CALB2, CALCA, CALCB, CALHM5, CALR, CAMK2D, CARTPT, CASQ2, CASR,
CAV1, CAV2, CAV3, CCDC22, CCDC47, CCL1, CCL11, CCL13, CCL14, CCL15, CCL19, CCL23, CCL3, CCL5, CCL7, CCL8, CCR1, CCR2, CD40, CDH23, CDH5, CFTR, CHERP, CHP1, CHP2,
CHRNA7, CIB2, CIB3, CISD1, CLCC1, CLCN3, CLDN16, CLN3, CLN5, CLN6, CNGB1, CNNM1, CNNM2, CNNM3, CNNM4, CNR1, COMMD1, CORIN, COX11, COX19, CP, CPS1, CREG1, CSRP3, CTRC,
CUL1, CUTC, CXCL12, CYB561, CYB561A3, CYBRD1, CYP11B2, CYP27B1, CYP4A11, CYP4F12, CYP4F2, DHRS7C, DMPK, DMTN, DMXL1, DMXL2, DRD2, DRD3, DRD4, DRD5, EDN1, EDN2, EDN3, EDNRA, EDNRB,
EGLN1, ELANE, ERFE, F2, FAM20A, FASLG, FATE1, FBXL5, FGF23, FLVCR1, FRRS1, FTH1, FTH1P19, FTHL17, FTL, FTMT, FXN, FXYD1, FXYD3, FXYD4, FXYD5, FXYD6, FXYD7, FZD9, GCM2,
GDF2, GLRX3, GLRX5, GPER1, GPHRA, GPHRB, GPR39, GRID2IP, GRIN1, GRN, HAMP, HCRTR1, HCRTR2, HEPH, HEPHL1, HERPUD1, HFE, HJV, HMOX1, HPX, HRC, HTR2A, HTR2B, HTR2C, HVCN1,
IFNG, IREB2, ISCU, ITPR1, ITPR3, JPH2, KCNA1, KCNA5, KCNE3, KCNH1, KCNH2, KCNJ13, KCNJ2, KCNK16, KCNMA1, KCNQ1, KCTD17, KCTD7, KLHL3, LACC1, LAMP1, LAMP2, LCN2, LETM1, MAIP1,
MC3R, MCOLN1, MCU, MCUB, MCUR1, MECR, MICU1, MICU2, MICU3, MINPP1, MIR210, MT1A, MT1B, MT1DP, MT1E, MT1F, MT1G, MT1H, MT1HL1, MT1M, MT1X, MT2A, MT3, MT4, MYC,
MYH7B, NCOA4, NDFIP1, NEO1, NPPB, NPPC, NPR1, NPTN, NPY, NT5E, NUBP1, OCA2, OSBPL2, OTC, P2RX1, P2RY1, P2RY2, PACS2, PDK2, PDK4, PDZD8, PICALM, PKHD1, PLN, PML,
PPT1, PRKACA, PRNP, PSEN1, PSEN2, PTH, PTH1R, RAB20, RAB38, RAB39A, RAB7A, RAP1GDS1, RBX1, RGN, RHAG, RHCG, RMDN3, RNASEK, ROGDI, RYR1, RYR2, RYR3, S100A14, SCARA5, SCN7A,
SCNN1A, SCNN1B, SCNN1D, SCNN1G, SCO1, SCO2, SELENOK, SELENON, SKP1, SLAMF8, SLC10A7, SLC11A1, SLC11A2, SLC12A2, SLC12A4, SLC12A5, SLC12A6, SLC1A1, SLC22A17, SLC24A1, SLC24A2, SLC24A3, SLC24A4, SLC24A5, SLC25A23,
SLC25A27, SLC26A3, SLC26A4, SLC26A6, SLC30A1, SLC30A10, SLC30A2, SLC30A5, SLC30A7, SLC30A8, SLC30A9, SLC35G1, SLC39A10, SLC39A12, SLC39A13, SLC39A14, SLC39A4, SLC39A5, SLC39A6, SLC39A7, SLC39A8, SLC39A9, SLC40A1, SLC41A1, SLC45A2,
SLC46A1, SLC4A1, SLC4A10, SLC4A11, SLC4A2, SLC4A3, SLC4A4, SLC4A5, SLC4A7, SLC4A8, SLC4A9, SLC7A11, SLC8A1, SLC8A2, SLC8A3, SLC8B1, SLC9A1, SLC9A2, SLC9A3, SLC9A4, SLC9A5, SLC9A6, SLC9A7, SLC9A8, SLC9A9,
SLC9B1, SLC9B2, SLC9C1, SLC9C2, SMAD1, SMAD4, SMAD5, SMAD9, SMDT1, SNAPIN, SOD1, SPP1, SPPL2C, SPX, STC1, STC2, STIM1, STIM2, STK39, STOML2, SV2B, SYNPO, TBXAS1, TCIRG1, TESC,
TESMIN, TF, TFR2, TFRC, TGM2, THADA, TM9SF4, TMC6, TMC8, TMCO1, TMEM163, TMEM165, TMEM175, TMEM178A, TMEM203, TMEM64, TMEM87A, TMEM9, TMEM94, TMPRSS3, TMPRSS6, TMTC2, TNNI3, TPCN2, TPT1,
TRDN, TRPA1, TRPC1, TRPC3, TRPC4, TRPC5, TRPC6, TRPC7, TRPM7, TRPV4, TRPV5, TRPV6, TSPOAP1, TUNAR, UBE3A, UMOD, UNC80, VAPB, VMA12, VMA21, VMA22, VPS54, WDR7, WFS1, WNK1,
WNK2, WNK3, WNK4, WNT5A, XIAP, YWHAE, ZNHIT1

Gene list: GOBP_MONOATOMIC_ION_HOMEOSTASIS
monoatomic ion homeostasis
Exact source: GO:0050801
